GO Biological Process 2026
Organism: Homo sapiens
Source: Enrichr
Each entry lists genes annotated to a Gene Ontology biological process.

## Eating Behavior (GO:0042755)
Genes: BSX, CCK, GDF15, GFRAL, HCRT, STAT3

## Regulation of Fc Receptor Mediated Stimulatory Signaling Pathway (GO:0060368)
Genes: APPL1, CD226, CD47, CSK, PLSCR1, PTPRC, PTPRJ

## Regulation of G Protein-Coupled Receptor Internalization (GO:1904020)
Genes: APELA, APLN, APLNR, APP, NECAB2, UBQLN2

## Regulation of G2/MI Transition of Meiotic Cell Cycle (GO:0110030)
Genes: CDC25A, CDC25B, CDC25C, PDIK1L, PKMYT1, STK35, USP17L2

## Regulation of MDA-5 Signaling Pathway (GO:0039533)
Genes: ANKRD17, C1QBP, DDX60, DHX58, RIOK3, TKFC, USP17L2

## Regulation of MHC Class I Biosynthetic Process (GO:0045343)
Genes: CIITA, HSPH1, IFNB1, IFNL1, NLRC5, NLRP12, TAF7

## Regulation of NK T Cell Activation (GO:0051133)
Genes: CD300A, HSPH1, IL12A, IL12B, IL23A, IL23R, LGALS3

## Regulation of Rab Protein Signal Transduction (GO:0032483)
Genes: DENND1A, DENND3, DENND4A, DENND4B, DENND4C, MADD, SGSM3

## Regulation of Apoptotic DNA Fragmentation (GO:1902510)
Genes: BAX, CASP3, CIDEA, DFFA, DFFB, IL6

## Reg of T Cell Act via T Cell Rec Contact With Antigen Bound to MHC Mol on Antigen Presenting Cell (GO:2001188)
Genes: CD81, HAVCR2, HLA-DMB, LGALS3, LGALS9, LILRB1

## Regulation of T-helper 1 Cell Cytokine Production (GO:2000554)
Genes: IL18, IL18R1, IL1B, IL1R1, TBX21, XCL1

## Regulation of T-helper 1 Cell Differentiation (GO:0045625)
Genes: ANXA1, CCL19, CD80, IL27, JAK3, SOCS5, TNFSF4

## G Protein-Coupled Receptor Internalization (GO:0002031)
Genes: ADM, ARR3, ARRB1, ARRB2, CALCA, DRD3, GTF2H2, SAG

## Regulation of Synaptic Transmission, Cholinergic (GO:0032222)
Genes: ACHE, APP, CHRNA3, COLQ, HSPG2, NALCN

## Negative Regulation of Endopeptidase Activity (GO:0010951)
Genes: CR1, CRB2, FETUB, SERPINB1, SERPINB13, SERPINB8, SPOCK3, TIMP1

## Regulation of acyl-CoA Biosynthetic Process (GO:0050812)
Genes: BCKDK, PDK1, PDK2, PDK3, PDK4, TPK1

## Cell Fate Commitment Involved in Formation of Primary Germ Layer (GO:0060795)
Genes: CDC73, CTR9, LEO1, PAF1, POU5F1, RTF1

## Negative Regulation of RIG-I Signaling Pathway (GO:0039536)
Genes: C1QBP, DHX58, GPATCH3, NLRX1, NPLOC4, RNF125, SEC14L1, UFD1

## Regulation of Adiponectin Secretion (GO:0070163)
Genes: C1QTNF3, HCAR2, IL1B, PPARG, RAB11FIP1, RAB11FIP3, RAB11FIP5

## Regulation of Aggrephagy (GO:1905335)
Genes: BAG3, CSNK2A1, HDAC6, HSPB8, HTT, KAT5, LYPLA1, ZDHHC19

## Regulation of Aldosterone Biosynthetic Process (GO:0032347)
Genes: BMP2, BMP5, BMP6, CLCN2, DKK3, REST, WNT4

## Regulation of Alpha-Beta T Cell Differentiation (GO:0046637)
Genes: GLI3, IHH, NKAP, PNP, PRDM1, SH3RF1, SHH, ZNF683

## Regulation of Alpha-Beta T Cell Proliferation (GO:0046640)
Genes: CCR2, EBI3, IRF1, MAPK8IP1, SH3RF1, TNFRSF14, TNFSF4

## Regulation of Neuromuscular Junction Development (GO:1904396)
Genes: DCTN1, LIN7A, LIN7B, LIN7C, MUSK, MYCBP2, PDZD11, SLC18A3

## Regulation of Anaphase-Promoting Complex-Dependent Catabolic Process (GO:1905784)
Genes: AKT1, CDC20, CDC20B, CDK2, FZR1, PLK1

## Regulation of Antigen Processing and Presentation (GO:0002577)
Genes: CST7, CTSS, FCGR2B, LILRB2, WAS, YTHDF1

## Regulation of Antigen Receptor-Mediated Signaling Pathway (GO:0050854)
Genes: CD19, CD300A, FCMR, GCSAM, LYN, PTPN22, PTPRC, RC3H1

## Regulation of Interleukin-4-Mediated Signaling Pathway (GO:1902214)
Genes: CD300LF, CD40, PARP14, PTPN2, PTPRC

## Regulation of Apoptotic Cell Clearance (GO:2000425)
Genes: C2, C3, C4A, C4B, CCL2, CD300LF, HMGB1, TGM2

## Regulation of Astrocyte Activation (GO:0061888)
Genes: IL6, LDLR, NR1D1, TREM2, TTBK1

## Regulation of Atrial Cardiac Muscle Cell Membrane Depolarization (GO:0060371)
Genes: FHL1, GJA5, SCN10A, SCN1B, SCN2B, SCN3B, SCN5A, TBX5

## Regulation of Atrial Cardiac Muscle Cell Membrane Repolarization (GO:0060372)
Genes: CACNA1D, FLNA, KCNA5, KCNE5, KCNQ1, NPPA, SCN5A

## Regulation of Monocyte Extravasation (GO:2000437)
Genes: AGER, CCR2, CD47, JAM3, PLCB1

## Regulation of Germinal Center Formation (GO:0002634)
Genes: BCL6, FOXJ1, MEF2C, RC3H1, TNFAIP3

## Regulation of Striated Muscle Cell Differentiation (GO:0051153)
Genes: DMPK, HDAC5, HDAC9, MESP1, NRG1, RBM24, SIK1

## Regulation of Axon Extension Involved in Axon Guidance (GO:0048841)
Genes: DSCAM, MEGF8, NRP1, SEMA3A, SEMA5A, VEGFA

## Regulation of Axon Guidance (GO:1902667)
Genes: KIF21A, MYCBP2, NOVA2, POU4F2, TUBB2B, YTHDF1

## Regulation of Barbed-End Actin Filament Capping (GO:2000812)
Genes: ASB2, CARMIL1, CARMIL2, CRACD, MTPN, WASHC2C

## Regulation of Type B Pancreatic Cell Proliferation (GO:0061469)
Genes: NR1D1, NR4A1, NR4A3, NUPR1, PTPRN, SGPP2

## Regulation of Blood Vessel Branching (GO:1905553)
Genes: CTNNB1, CTNND1, FGF2, MDK, SIRT6, VEGFA

